Organism: Homo sapiens
Source: Enrichr library Rummagene transcription factors
Set type: gene sets mined from supplementary tables of open-access papers
Resource: https://rummagene.com/

Genes (81):
DENND11, ISG20, ITM2C, ITPR1, JUP, KCNN3, KDELR1, KDELR2, KIF13B, KMO, KRTCAP2, L3MBTL3, LAX1, LDLRAP1, LMAN1, LMAN2, LRPAP1, LRRC59, LRRK2, LY86, MAGED1, MAGEH1, MAGT1, MAN1A1, MAN2A1,
MANEA, MANF, MAP2K6, MARF1, MBNL2, MCEE, MEI1, MGAT1, MGAT2, MLEC, MS4A1, MTDH, MTHFD2, MZB1, NANS, NCOA3, NDUFA1, NDUFA13, NDUFB8, NDUFS5, NET1, NEU1, NT5DC2, NUCB2, NUP160,
NUP88, NUS1, OFD1, OS9, OST4, P4HB, PDE7A, PDIA4, PDIA5, PDIA6, PDK1, PDXK, PGRMC2, PIGK, PIK3C2B, PIK3CD, PINK1, PLAGL1, PLEKHA2, PLEKHF2, PPIB, PRDM1, PRDM15, PRDX4, PRDX5,
PREB, PRRC1, PSMB6, PSMC2, PSMD7, WASHC4

Set: PMC3728595-srep02327-s1.pdf-1613-IRF8 IRF8
Study: PMC3728595
